Relations of Homo sapiens CD52 in curated interaction databases, through Pathway Commons

CD52 interacts with AQP6 (BioGRID) [PMID 32296183]; CMTM2 (BioGRID) [PMID 32296183]; LMNA (BioGRID) [PMID 24623722]; RIGI (BioGRID) [PMID 32513696]; SLC30A2 (BioGRID) [PMID 32296183]; TRIM21 (BioGRID) [PMID 17118455].